# DAZAP2

Organism: Homo sapiens
Source: miEAA, miRTarBase mature

microRNAs (121):
hsa-miR-6770-5p, hsa-miR-324-3p, hsa-miR-1227-5p, hsa-let-7g-3p, hsa-miR-1252-5p, hsa-miR-935, hsa-miR-500b-5p, hsa-miR-302c-3p, hsa-miR-5579-5p, hsa-miR-890, hsa-miR-3175, hsa-miR-3692-3p, hsa-miR-32-3p, hsa-miR-499a-3p, hsa-miR-212-3p, hsa-miR-3124-3p, hsa-miR-4732-5p, hsa-miR-582-5p, hsa-miR-493-3p, hsa-miR-507, hsa-miR-5703, hsa-miR-589-3p, hsa-miR-150-3p, hsa-miR-6878-5p, hsa-miR-181a-5p,
hsa-miR-4474-5p, hsa-miR-660-3p, hsa-miR-6715b-3p, hsa-miR-5700, hsa-miR-4661-3p, hsa-miR-6856-5p, hsa-miR-4289, hsa-miR-3681-3p, hsa-miR-3119, hsa-miR-4704-5p, hsa-miR-1343-5p, hsa-miR-892b, hsa-miR-1915-5p, hsa-miR-375-3p, hsa-miR-3611, hsa-miR-1296-3p, hsa-miR-6763-5p, hsa-miR-4260, hsa-miR-520b-3p, hsa-miR-345-5p, hsa-miR-519c-3p, hsa-miR-6830-3p, hsa-miR-7-5p, hsa-miR-210-5p, hsa-miR-302e,
hsa-miR-494-3p, hsa-miR-372-3p, hsa-miR-324-5p, hsa-miR-651-3p, hsa-miR-381-5p, hsa-miR-27b-3p, hsa-miR-4501, hsa-miR-516a-5p, hsa-miR-125b-2-3p, hsa-miR-5193, hsa-miR-502-5p, hsa-miR-203a-3p, hsa-miR-511-5p, hsa-miR-4737, hsa-miR-27a-3p, hsa-miR-491-5p, hsa-miR-4749-3p, hsa-miR-4717-3p, hsa-miR-128-3p, hsa-miR-140-3p, hsa-miR-767-5p, hsa-miR-4745-5p, hsa-miR-513a-5p, hsa-miR-302a-3p, hsa-miR-6832-5p,
hsa-miR-181b-5p, hsa-miR-4434, hsa-miR-132-3p, hsa-miR-101-3p, hsa-miR-181d-5p, hsa-miR-512-3p, hsa-miR-499b-3p, hsa-miR-520a-3p, hsa-miR-6758-5p, hsa-let-7a-2-3p, hsa-miR-5196-3p, hsa-miR-100-5p, hsa-miR-3942-3p, hsa-miR-302b-3p, hsa-miR-6825-5p, hsa-miR-8485, hsa-miR-181c-5p, hsa-miR-3160-5p, hsa-miR-216a-3p, hsa-miR-373-3p, hsa-miR-4516, hsa-miR-153-5p, hsa-miR-3150a-3p, hsa-miR-519b-3p, hsa-miR-557,
hsa-miR-939-5p, hsa-miR-520e-3p, hsa-miR-4280, hsa-miR-486-3p, hsa-miR-362-5p, hsa-miR-6844, hsa-miR-3163, hsa-miR-193b-3p, hsa-miR-4257, hsa-miR-548c-3p, hsa-miR-455-3p, hsa-miR-4481, hsa-miR-519a-3p, hsa-miR-6847-5p, hsa-miR-6739-3p, hsa-miR-520c-3p, hsa-miR-1253, hsa-miR-302d-3p, hsa-miR-520d-3p, hsa-miR-219b-5p, hsa-miR-6841-3p
